Kinase: PLK1 (polo like kinase 1)
Species: Homo sapiens
Database: PTMsigDB
Category: kinase substrate sites from in vitro kinase-to-phosphosite screens

Substrates and sites (128):
- DYNLL1 (dynein light chain LC8-type 1): S14
- EEF1E1 (eukaryotic translation elongation factor 1 epsilon 1): S8
- CEP170 (centrosomal protein 170): S887
- G3BP1 (G3BP stress granule assembly factor 1): S149
- HTATSF1 (HIV-1 Tat specific factor 1): S600
- ZC3HAV1 (zinc finger CCCH-type containing, antiviral 1): S492
- VIM (vimentin): S459; T458
- PEX5 (peroxisomal biogenesis factor 5): S167
- DSP (desmoplakin): S1259
- CLINT1 (clathrin interactor 1): T215
- PYM1 (PYM1 exon junction complex associated factor): T121
- HSP90AA1 (heat shock protein 90 alpha family class A member 1): S726; T725
- KPNA4 (karyopherin subunit alpha 4): S60
- Q16637-4: T37
- GPS1 (G protein pathway suppressor 1): S481
- CLNS1A (chloride nucleotide-sensitive channel 1A): T223
- ALDOA (aldolase, fructose-bisphosphate A): S17
- HP1BP3 (heterochromatin protein 1 binding protein 3): S6
- SFPQ (splicing factor proline and glutamine rich): S283
- SRRM2 (serine/arginine repetitive matrix 2): S2459
- RCN2 (reticulocalbin 2): S146; T137
- CCT2 (chaperonin containing TCP1 subunit 2): T474
- BTAF1 (B-TFIID TATA-box binding protein associated factor 1): S261
- STIP1 (stress induced phosphoprotein 1): S460
- JPT1 (Jupiter microtubule associated homolog 1): S33; S34
- PTGES3 (prostaglandin E synthase 3): S118
- HSPB1 (heat shock protein family B (small) member 1): T180
- ERC1 (ELKS/RAB6-interacting/CAST family member 1): S800
- P4HB (prolyl 4-hydroxylase subunit beta): S88
- RPL24 (ribosomal protein L24): S7
- BUB1B (BUB1 mitotic checkpoint serine/threonine kinase B): S509
- TOP1 (DNA topoisomerase I): S10
- NUDC (nuclear distribution C, dynein complex regulator): T145
- ZC3H15 (zinc finger CCCH-type containing 15): T345
- INF2 (inverted formin 2): S1194
- TUFM (Tu translation elongation factor, mitochondrial): T430
- SHMT2 (serine hydroxymethyltransferase 2): S396
- TAF7 (TATA-box binding protein associated factor 7): S200
- TIMM44 (translocase of inner mitochondrial membrane 44): S193
- NOLC1 (nucleolar and coiled-body phosphoprotein 1): S638; S644
- NUP98 (nucleoporin 98 and 96 precursor): T687
- SRP72 (signal recognition particle 72): S555
- RCN1 (reticulocalbin 1): S80
- NACA (nascent polypeptide associated complex subunit alpha): S191; S132
- SDE2 (spliceosome associated SDE2): S202
- NSUN2 (NOP2/Sun RNA methyltransferase 2): T720
- EIF2S1 (eukaryotic translation initiation factor 2 subunit alpha): T281
- CTPS2 (CTP synthase 2): S574
- PRKAR2A (protein kinase cAMP-dependent type II regulatory subunit alpha): T104
- XRCC6 (X-ray repair cross complementing 6): S6
- SNRNP70 (small nuclear ribonucleoprotein U1 subunit 70): S410
- DCTN1 (dynactin subunit 1): S380
- ENO1 (enolase 1): T100
- YBX1 (Y-box binding protein 1): S313
- CARS1 (cysteinyl-tRNA synthetase 1): S388; S829
- CAPRIN1 (cell cycle associated protein 1): T306
- SAFB2 (scaffold attachment factor B2): S194; S207
- IPO5 (importin 5): S845
- RCC2 (regulator of chromosome condensation 2): S50
- TMOD3 (tropomodulin 3): S25
- ANP32A (acidic nuclear phosphoprotein 32 family member A): S96
- EIF3I (eukaryotic translation initiation factor 3 subunit I): T219
- NAA10 (N-alpha-acetyltransferase 10, NatA catalytic subunit): S198
- KRT18 (keratin 18): S323
- MAP4 (microtubule associated protein 4): S5; S643
- YBX3 (Y-box binding protein 3): T158
- DNAAF2 (dynein axonemal assembly factor 2): S725
- TTC1 (tetratricopeptide repeat domain 1): S83; S90
- GPATCH4 (G-patch domain containing 4 (gene/pseudogene)): S272
- HSP90AB1 (heat shock protein 90 alpha family class B member 1): S718
- CTNND1 (catenin delta 1): S920; T916; T869
- CNPY2 (canopy FGF signaling regulator 2): S178
- SLK (STE20 like kinase): S344
- HSPBP1 (HSPA (Hsp70) binding protein 1): S256
- UCHL3 (ubiquitin C-terminal hydrolase L3): S126
- PA2G4 (proliferation-associated 2G4): T386
- YWHAB (tyrosine 3-monooxygenase/tryptophan 5-monooxygenase activation protein beta): S6
- UBA1 (ubiquitin like modifier activating enzyme 1): S780
- P30508: S360
- KPNA2 (karyopherin subunit alpha 2): S88
- BTF3 (basic transcription factor 3): S201
- MYH9 (myosin heavy chain 9): S1713; T1313; T1151; T1155
- PLS3 (plastin 3): S326; S339
- CAST (calpastatin): S462
- YWHAE (tyrosine 3-monooxygenase/tryptophan 5-monooxygenase activation protein epsilon): S233; S117
- LRBA (LPS responsive beige-like anchor protein): S1247
- TUBB4B (tubulin beta 4B class IVb): T55
- SUB1 (SUB1 regulator of transcription): S11
- EIF3B (eukaryotic translation initiation factor 3 subunit B): S185
- BABAM1 (BRISC and BRCA1 A complex member 1): S66
- HSPD1 (heat shock protein family D (Hsp60) member 1): S67; T61; T105
- PPP6R3 (protein phosphatase 6 regulatory subunit 3): S788
- LTA4H (leukotriene A4 hydrolase): S462
- PDIA6 (protein disulfide isomerase family A member 6): S227
- EIF3G (eukaryotic translation initiation factor 3 subunit G): S189
- OPTN (optineurin): S117
- CNOT12 (CCR4-NOT transcription complex subunit 12): S936; S1371
- CTTN (cortactin): S322
- TPM4 (tropomyosin 4): T237; T241
- ATP5F1A (ATP synthase F1 subunit alpha): S52; S53; T64
- ZRANB2 (zinc finger RANBP2-type containing 2): S165; S181; S188
- SNRPA1 (small nuclear ribonucleoprotein polypeptide A'): S212
- RIOK2 (RIO kinase 2): S335; S412
- MT2A (metallothionein 2A): S6
- APEH (acylaminoacyl-peptide hydrolase): S185
- MRPS17 (mitochondrial ribosomal protein S17): S127
- CSE1L (chromosome segregation 1 like): S366
- XPO1 (exportin 1): T1030
- TBC1D4 (TBC1 domain family member 4): S304
- ATP2B1 (ATPase plasma membrane Ca2+ transporting 1): S8
- ARHGDIA (Rho GDP dissociation inhibitor alpha): S24
- TUBA3D (tubulin alpha 3d): S287
- DLGAP5 (DLG associated protein 5): S777
- ANXA1 (annexin A1): S173
- PKN2 (protein kinase N2): S542
- TFG (trafficking from ER to golgi regulator): S8
- EIF4EBP1 (eukaryotic translation initiation factor 4E binding protein 1): S112
- ROCK2 (Rho associated coiled-coil containing protein kinase 2): S930
- PLK1 (polo like kinase 1): S450
- TPD52L2 (TPD52 like 2): S21
- EIF5B (eukaryotic translation initiation factor 5B): S66; S183
- CALU (calumenin): S69
- SVIL (supervillin): S238
- CIAPIN1 (cytokine induced apoptosis inhibitor 1): S294
- RPS28 (ribosomal protein S28): S4; T38
- DFFA (DNA fragmentation factor subunit alpha): S256
- ACTB (actin beta): S365
- MYL6 (myosin light chain 6): T22
